# cartilage morphogenesis

Organism: Rattus norvegicus
Source: Gene Ontology annotations
Aspect: biological process
Evidence codes: ISO sequence orthology

The process in which the anatomical structures of cartilage are generated and organized.

Genes annotated directly: acts upstream of or within, ISO (7):
Hand1 Hand2 Hoxa5 Mef2c Msx1 Snai1 Snai2

Further genes annotated to more specific terms (7):
Stc1 Wnt7b Matn1 Lrp6 Tlr4 Rspo2 Gusb

Identifier: GO:0060536
Parent terms: is a animal organ morphogenesis; is a tissue morphogenesis; part of cartilage development
Child terms with annotated genes: growth plate cartilage morphogenesis (4); trachea cartilage morphogenesis (4)
